ZNF419 (zinc finger protein 419)
Homo sapiens, ChEA3 tissue library, brain

Content: genes co-expressed with the factor in samples of this tissue

Co-expressed genes (300):
HNRNPA1P54, ZNF557, SAG, OR5AM1P, KCNK6, SCIN, CA5A, AC117490.2, MTND1P28, TNFRSF9, MTND6P2, RP11-440D17.6, MDM4, RP11-94P14.1, TLCD2, TMEM236, MTND6P9, AC079354.6, ZBTB8B, LINC03041, IKZF3, PCDHB1, PDE6A, SLC25A45, PDCD6IPP2,
TRIM38, TRIM40, GDPGP1, MARVELD2, CHST12, RP11-10O17.1, NIBAN3, ZNG1C, PGBD4, CTD-3105H18.5, TCF23, SLC35A3, TRIM72, OR7E156P, ZNF26, RP11-307A17.2, TRIM73, STAG3L2, CYP1A2, ZNF70, C5AR2, WTIP, ADGRF1, GGT6, AICDA,
MTNR1B, STAG3L3, TSLIG3C, SH2D3A, GBP4, METTL21A, TCAF2, PPARA, C1orf56, GPR35, CCDC122, MOGAT3, ORC6, KLRD1, ZC3H11D, SPATA17, ZNF793, PDE11A, MEFV, SCYL3, TNFRSF13C, LMOD3, C2orf81, DNASE1, RBM22P2,
PTGIR, PARD6B, HCAR1, CFAP251, ZNF556, HERC2P8, CYB5R5, HERC2P5, TGIF2P1, PPM1N, RP11-484L7.1, CABP4, NDUFA3P4, SACK1F, GABPB2, ZNF333, RP11-154D6.2, MTND6P24, CCDC200, GCNT3, GLYATL1P1, RAD52, RP11-455G16.1, ANKRD26P2, CCN5,
BTBD7P1, RHD, ZNF154, DNMT3A, USP8, NLRP12, TMEM105, HSD17B2, TOGARAM2, ZNF506, RP11-153I24.5, HELB, HYPK, RP11-12L8.2, CLN3, MYO15A, MIXL1, PDE4C, MTHFD2P1, ARL17B, SLC9A4, SHOX, ZNF397, CCL28, FCRL2,
PAN3, SEC14L6, FFAR2, SLC30A2, ZNF665, RGPD5, SLC2A4, MARCKSL1P2, CIITA, FNTAP1, C4orf36, SPN, TNFAIP8, CA5B, OCLN, KLRK1, FAM227A, ZNF66, SP100, KCNMB1, ATG10, NANOG, SPATA6L, NUGGC, C6orf132,
PSD4, ZNF738, FOXP1, SHISAL2A, TFAP4, RP11-169L17.3, IYD, RP1-296G17.3, SLC14A2, G6PC1, HTN1, IRF1, KCNG4, ZNF320, NPFFR1, RP11-74M13.4, ALPK1, AC000367.1, ZNF383, RASGRP4, MEMO1P3, MORN3, ZNF688, TMPRSS4, INO80C,
MIA2, SPIB, PDZD7, CYSLTR1, RP11-111M22.2, PKD1L2, RPL31P60, ZNF773, FFAR4, FCAR, MARVELD3, ZBTB25, KIR3DX1, KCNJ14, KLHL33, ZNF969P, TNRC6B, RP3-499B10.3, ZNF554, TMEM78, CTD-2521M24.4, SLC27A5, ZNF774, ZNF101, MACC1,
RP11-323A7.1, ITK, MSR1, RPS3AP44, HNRNPH1, PRRG4, CCNB3P1, AMD1P4, CYP4F8, MEIOC, ARHGAP15, MTND6P15, TMEM213, RPS6KA5, CTD-2206N4.4, TMEM252, TSPAN10, KCNA7, HINFP, TTC39C, SNRPCP13, BNIP3P35, GSTO2, IL12RB1, U2AF1L4,
PPIAL4G, CTD-2311M21.2, PARP15, PLAG1, C15orf40, CTCFL, DCDC1, REXO1L1P, KYNU, UGT2A1, ZNF891, RP11-551L14.4, LILRA2, KAT7, GRAMD4P3, CRACR2A, TMPRSS11B, DENND2C, PIGR, CASP2, CYP3A5, KCNE4, MTFMT, PINLYP, ZNF726,
MPV17L, CRLF2, ANKS4B, ZNF785, OTUD6A, MTRNR2L7, SULT2A1, CSPG4P12, CD3G, FAM110D, FCN1, GYG2P1, ME2, SIGLEC11, DAAM1, NOX5, CLLU1, NOG, CNR2, MYLK3, SRGAP1, POU2F3, RP5-1000K24.2, TOR1AIP2, GPR157,
AL365202.1, RP11-229P13.2, RP11-286N22.8, ANKLE1, TRA2A, NCMAP, LGSN, RP11-568K15.1, PROSER3, ATRX, XPNPEP3, RP11-386I23.1, GIPR, ZNF716, INTS6, MLLT3, TCTN2, AC008072.1, NAALADL2, VRK3, RP5-994D16.11, RP11-153M7.3, EMP2, LRRC10, RP11-467M13.3
